GO term: carbohydrate:monoatomic cation symporter activity
Species: Macaca mulatta
Database: Gene Ontology annotations
Description: Enables the transfer of a solute or solutes from one side of a membrane to the other according to the reaction: sugar(out) + cation(out) = sugar(in) + cation(in).
Identifier: GO:0005402
Synonyms: cation/sugar symporter activity; cation:sugar symporter activity
Parent terms: is a carbohydrate transmembrane transporter activity; is a solute:monoatomic cation symporter activity
Child terms with annotated genes: carbohydrate:proton symporter activity (4); D-glucose:sodium symporter activity (3); L-ascorbate:sodium symporter activity (2); sucrose:monoatomic cation symporter activity (4); galactose:sodium symporter activity (1); mannose:sodium symporter activity (1); fructose:sodium symporter activity (1)
Aspect: molecular function
Evidence codes: IEA electronic annotation

Genes annotated directly (1):
- SLC5A9 (solute carrier family 5 member 9): enables, IEA

Further genes annotated to more specific terms (10):
SLC23A1, SLC23A2, SLC45A1, SLC45A2, SLC45A3, SLC45A4, SLC5A1, SLC5A10, SLC5A2, SLC5A3
